Gene list: positive regulation of cell cycle (GO:0045787)
Species: Caenorhabditis elegans
Database: WormEnrichr library GO Biological Process AutoRIF
Set type: genes linked to the term through PubMed papers that mention both

Genes (43):
- cyd-1 (G1/S-specific cyclin-D)
- hsp-90 (Heat shock protein 90)
- lin-9 (Protein lin-9)
- daf-2 (Insulin-like receptor subunit beta;Protein kinase domain-containing protein;receptor protein-tyrosine kinase)
- apr-1 (Adenomatous polyposis coli protein;Adenomatous polyposis coli protein-related protein 1)
- mcm-7 (DNA replication licensing factor MCM7)
- mig-5 (Segment polarity protein dishevelled homolog mig-5)
- egg-4 (Inactive protein-tyrosine phosphatase egg-4)
- lev-11 (Levamisole resistant protein 11;Tropomyosin;Tropomyosin isoforms a/b/d/f;Tropomyosin isoforms c/e)
- cki-1 (Cyclin-dependent kinase inhibitor 1)
- pcn-1 (Proliferating cell nuclear antigen)
- dbl-1 (Protein dbl-1)
- egg-5 (Inactive protein-tyrosine phosphatase egg-5)
- fbf-2 (Fem-3 mRNA-binding factor 2)
- dim-1 (Disorganized muscle protein 1)
- mbk-2 (Dual specificity tyrosine-phosphorylation-regulated kinase mbk-2)
- lin-15B (Protein lin-15B)
- cdk-1 (Cyclin-dependent kinase 1)
- wrm-1 (Armadillo repeat-containing protein wrm-1)
- efl-1 (E2F/DP family winged-helix DNA-binding domain-containing protein)
- fem-3 (Sex-determination protein fem-3)
- swsn-4 (SWI/SNF chromatin remodeling complex core catalytic subunit swsn-4)
- gpd-3 (Glyceraldehyde-3-phosphate dehydrogenase 3)
- cdc-25.1 (M-phase inducer phosphatase cdc-25.1)
- dsh-2 (DiSHevelled related)
- gld-2 (Poly(A) RNA polymerase gld-2;polynucleotide adenylyltransferase)
- sys-1 (Beta-catenin homolog sys-1)
- gld-1 (Female germline-specific tumor suppressor gld-1)
- gld-3 (Defective in germ line development protein 3)
- zyg-1 (putative serine/threonine-protein kinase zyg-1)
- lin-3 (EGF-like domain-containing protein;Protein lin-3)
- mpk-1 (Mitogen-activated protein kinase mpk-1)
- dpl-1 (Transcription factor dpl-1)
- daf-16 (Forkhead box protein O)
- let-60 (Ras protein let-60)
- let-23 (Receptor tyrosine-protein kinase let-23;receptor protein-tyrosine kinase)
- cdk-4 (Cyclin-dependent kinase 4 homolog)
- lin-23 (F-box domain-containing protein;F-box/WD repeat-containing protein lin-23)
- rog-1 (IRS-type PTB domain-containing protein)
- lin-36 (Protein lin-36)
- lin-35 (Retinoblastoma-like protein homolog lin-35)
- sma-6 (Serine/threonine-protein kinase receptor sma-6)
- alh-12 (Aldehyde dehydrogenase domain-containing protein)
